Organism: Homo sapiens
Source: Harmonizome dataset DISEASES Curated Gene-Disease Association Evidence Scores
Set type: disease
Association: gene-disease associations by integrating evidence from manual literature curation
Measurement: association by literature curation

Genes (41):
TRIM2, SBF2, FGD4, MFN2, PDK3, GARS1, PRPS1, LITAF, DYNC1H1, INF2, KIF1B, HK1, GNB4, PLEKHG5, BSCL2, AIFM1, TRPV4, LRSAM1, HSPB8, LMNA, TXNDC12, MED25, DHTKD1, KARS1, AARS1,
HSPB1, PMP22, MTMR2, PRX, MPZ, NDRG1, RAB7A, GDAP1, SH3TC2, YARS1, SBF1, FIG4, DNM2, GJB1, NEFL, EGR2

Gene set: charcot-marie-tooth disease
